# platelet aggregation

Organism: Danio rerio
Source: Gene Ontology annotations
Aspect: biological process
Evidence codes: IBA biological aspect of ancestor; IMP mutant phenotype

The adhesion of one platelet to one or more other platelets via adhesion molecules.

Genes annotated directly (6):
- dcbld2 (discoidin, CUB and LCCL domain containing 2): acts upstream of or within, IMP PMID:19109564
- esama (endothelial cell adhesion molecule a): acts upstream of or within, IMP PMID:19109564
- fermt3a (FERM domain containing kindlin 3a): involved in, IBA
- fermt3b (FERM domain containing kindlin 3b): involved in, IBA
- fga (fibrinogen alpha chain): acts upstream of or within, IMP PMID:33166405; IMP PMID:33440782 | involved in, IBA
- sel1l (SEL1L adaptor subunit of SYVN1 ubiquitin ligase): acts upstream of or within, IMP PMID:41697739

Identifier: GO:0070527
Synonyms: blood platelet aggregation
Parent terms: is a homotypic cell-cell adhesion; part of platelet activation
